colonic disease
Rattus norvegicus, Rat Genome Database disease ontology annotations

A intestinal disease located in the colon.

Identifier: DOID:5353
Synonyms: colon disorder; colonic diseases
Parent terms: is a intestinal disease
Child terms with annotated genes: colitis (291); intestinal pseudo-obstruction (26); functional diarrhea (1); megacolon (117); shigellosis (5); diverticulitis of colon (2); sigmoid disease (1); functional colonic disease (21); Colonic Diverticulosis (2); Colorectal Neoplasms (4470)
Further genes annotated only to more specific terms: 4715
Evidence codes: ISO sequence orthology; ISS sequence or structural similarity

Genes annotated directly (2):
- Ghr (growth hormone receptor): ISO PMID:19864451
- Sav1 (salvador family WW domain containing protein 1): ISS from MouseDO
